Organism: Homo sapiens
Source: miEAA, miRTarBase mature

microRNAs (160):
hsa-miR-1-3p, hsa-miR-1-5p, hsa-miR-101-3p, hsa-miR-1180-3p, hsa-miR-1184, hsa-miR-1227-3p, hsa-miR-124-3p, hsa-miR-1260b, hsa-miR-1285-5p, hsa-miR-1304-3p, hsa-miR-1343-3p, hsa-miR-185-5p, hsa-miR-186-5p, hsa-miR-18a-3p, hsa-miR-193b-3p, hsa-miR-197-3p, hsa-miR-20b-3p, hsa-miR-23b-3p, hsa-miR-27b-5p, hsa-miR-28-5p, hsa-miR-30a-5p, hsa-miR-30b-5p, hsa-miR-3139, hsa-miR-3145-5p, hsa-miR-3153,
hsa-miR-3154, hsa-miR-3173-3p, hsa-miR-3175, hsa-miR-3194-3p, hsa-miR-3202, hsa-miR-320a-3p, hsa-miR-320b, hsa-miR-329-3p, hsa-miR-342-3p, hsa-miR-362-3p, hsa-miR-3680-5p, hsa-miR-3714, hsa-miR-376c-3p, hsa-miR-378g, hsa-miR-3925-5p, hsa-miR-3973, hsa-miR-3974, hsa-miR-4306, hsa-miR-4328, hsa-miR-4418, hsa-miR-4437, hsa-miR-4463, hsa-miR-4494, hsa-miR-4503, hsa-miR-4510,
hsa-miR-4533, hsa-miR-455-5p, hsa-miR-4641, hsa-miR-4644, hsa-miR-4674, hsa-miR-4681, hsa-miR-4703-3p, hsa-miR-4707-3p, hsa-miR-4709-5p, hsa-miR-4710, hsa-miR-4715-3p, hsa-miR-4717-3p, hsa-miR-4722-3p, hsa-miR-4722-5p, hsa-miR-4742-3p, hsa-miR-4789-3p, hsa-miR-4802-3p, hsa-miR-483-5p, hsa-miR-484, hsa-miR-5003-5p, hsa-miR-508-5p, hsa-miR-509-3-5p, hsa-miR-509-5p, hsa-miR-518a-5p, hsa-miR-527,
hsa-miR-548a-5p, hsa-miR-548ab, hsa-miR-548ad-5p, hsa-miR-548ae-5p, hsa-miR-548ak, hsa-miR-548am-5p, hsa-miR-548ap-5p, hsa-miR-548aq-5p, hsa-miR-548ar-5p, hsa-miR-548as-5p, hsa-miR-548au-5p, hsa-miR-548ay-5p, hsa-miR-548b-5p, hsa-miR-548bb-5p, hsa-miR-548c-5p, hsa-miR-548d-5p, hsa-miR-548h-5p, hsa-miR-548i, hsa-miR-548j-5p, hsa-miR-548m, hsa-miR-548o-5p, hsa-miR-548u, hsa-miR-548w, hsa-miR-548y, hsa-miR-551b-5p,
hsa-miR-5582-5p, hsa-miR-559, hsa-miR-5681a, hsa-miR-5691, hsa-miR-577, hsa-miR-582-5p, hsa-miR-600, hsa-miR-605-3p, hsa-miR-6077, hsa-miR-6079, hsa-miR-6127, hsa-miR-6129, hsa-miR-6130, hsa-miR-6133, hsa-miR-615-5p, hsa-miR-622, hsa-miR-651-3p, hsa-miR-6510-5p, hsa-miR-6512-5p, hsa-miR-6727-3p, hsa-miR-6731-5p, hsa-miR-6733-5p, hsa-miR-6739-5p, hsa-miR-6742-3p, hsa-miR-6747-3p,
hsa-miR-6750-3p, hsa-miR-6758-5p, hsa-miR-6760-5p, hsa-miR-6783-3p, hsa-miR-6783-5p, hsa-miR-6792-5p, hsa-miR-6800-5p, hsa-miR-6805-3p, hsa-miR-6808-5p, hsa-miR-6824-5p, hsa-miR-6830-5p, hsa-miR-6845-3p, hsa-miR-6852-5p, hsa-miR-6856-5p, hsa-miR-6873-5p, hsa-miR-6885-3p, hsa-miR-6890-3p, hsa-miR-6891-5p, hsa-miR-6893-5p, hsa-miR-708-5p, hsa-miR-7155-5p, hsa-miR-7156-3p, hsa-miR-7161-5p, hsa-miR-744-5p, hsa-miR-7704,
hsa-miR-8085, hsa-miR-8087, hsa-miR-8485, hsa-miR-873-5p, hsa-miR-890, hsa-miR-939-3p, hsa-miR-940, hsa-miR-941, hsa-miR-942-3p, hsa-miR-9500

microRNA set: G3BP1
